ESRRB (estrogen related receptor beta)
Homo sapiens, ChEA3 tissue library, circulatory

Content: genes co-expressed with the factor in samples of this tissue

Co-expressed genes (300):
TERB2, ZNF90P3, RPS12P26, USP29, AC069542.1, LRRD1, RP11-350G24.2, CTD-3105H18.14, ARL5C, RP11-244J10.1, KNG1, RP5-961K14.2, RPS11P6, GLRA1, AL356289.1, OR1AB1P, CPHL1P, SHC1P2, NPAP1P2, NANOGP1, CYP8B1, OTUD6A, AGBL2, SEC14L3, TMEM150B,
FAM9B, CTB-134H23.3, BOLA2P2, RBMY2FP, GP2, SIGLEC14, MSANTD1, CLEC4C, MTND1P10, PRLHR, RP11-849F2.10, STX1B, AC136616.1, APOF, RP11-244N20.7, NPM1P11, RP11-43P5.1, USP12PX, SETP9, RP11-290L1.4, RP11-428P16.3, TCAM1P, AL590762.6, DPPA2, CDC42P4,
RP11-8J23.1, RP11-613F7.1, CRB2, SCGB2A2, SLC25A51P3, BUB1B-PAK6, ARL6IP1P1, SETP16, SUMO1P2, KHDRBS2, RP11-1348G14.1, CTD-2325K12.1, RP11-40G16.1, CTD-2060C23.1, PAK5, RPL21P121, RPL7P20, ZNF726, FFAR4, ADARB2, HSPB9, MTND4P30, RP11-428G5.7, CBX1P1, VAX1,
CTD-2515H24.1, CDC42P3, RAB6D, ARHGAP42P4, NUTF2P2, RPL31P58, CYP4F62P, ZNF962P, FOXI2, RP11-255B23.1, MTND6P3, RPL21P127, BMS1P13, OSTCP1, NOTO, PPP1R27, GLB1L2, CCNI2, CTC-512J14.7, BMS1P9, RP11-624J6.2, AC009065.1, GPR61, RAB39A, GPX1P2,
FAM110B, FSCN1P1, C20orf144, ACTBP8, NUFIP1P1, AC138517.6, AC018463.4, SETP4, RP11-324H7.1, AC016582.2, DNAJB7, AC083899.1, CTC-543D15.1, SLC10A1, C1orf210, TM4SF20, CTD-2290C23.2, IL40, CFAP107, RP1-34L19.1, RPSAP26, PP2D1, RP11-451G4.2, G6PC1, PAICSP1,
MAP1LC3C, GCNT7, LGSN, NBEAP1, RP11-680E19.1, RNF222, HNRNPKP3, ACTG1P21, CXCR2, HOATZ, RLIMP2, RP11-292B8.2, RP11-333E13.4, CHST9, SWSAP1, BMS1P11, PCSK2, ACTBP11, TMEM169, CDC27P1, PGCKA1, RP11-365F18.3, METTL21EP, HSPE1P10, AC002310.17,
MTFMT, ACTBP9, CFAP206, ACTBP7, NIFKP4, C19orf67, PIWIL2, NCR1, AC004692.5, CTD-2192J16.17, LRRC36, IGHVII-20-3, GSTT4, RP11-730G20.2, INGX, PTK6, GALNT9, LANCL3, RP11-266I3.1, AC019109.1, CDK7P1, RP11-12M9.4, RP11-730A19.5, LRRC19, CCDC198,
RASGRP4, ODAPH, B3GAT2, AC025335.1, CRIPTO, FAR2P1, CIBAR1P2, PRR27, MAGIX, EIF5AL1, WBP2NL, MYO15A, RP11-124D2.7, SLC19A4P, SLC24A2, GRAMD2A, RP11-15H20.8, ADGRD2, IZUMO1, TUNAR, C8orf44, RP11-358L22.2, FERP1, PHF7, TAFA2,
IPO5P1, RP11-209M4.1, ZFP2, BCL11A, IAPP, RP1-190J20.2, FADS6, RUNDC3B, AC069282.6, SMPD3, PCDHA10, LYPD5, TPTE2P6, RIMS2, CALHM1, TNFRSF13C, NANOS1, DLK2, RP11-889L3.1, RP11-462B18.1, PCDHB11, OR7E162P, ZNF333, TAT, HERPUD2,
RPL7P32, TTC39C, FGD5P1, CHRNB4, CTC-539A10.7, NKPD1, LRTM3, PRSS8, PRORSD1P, IL12B, GSTZ1, NCMAP, KLHL35, CEPT1, MTCO1P53, TSPAN19, ZNF843, RHBG, ATP8B3, RP11-270M14.1, GOLGA6L6, CAPN12, DCD, AC009967.3, GCNT3,
LRTM1, CNDP1, POTEI, AC016712.1, AGBL3, LRRC34, CDH17, SRCIN1, UNGP1, AC008132.13, LGI1, HYKK, TFR2, NUGGC, NLRP12, PGBD5, TTLL2, PEX11A, HSD17B13, GBP1P1, ERICH3, TBXA2R, BRDT, ITPRIPL1, PPM1N,
KCNIP4, GPR35, FAM124A, RP11-24B13.2, ADH6, NKX3-1, BTN3A2, RPS6P20, UNC79, HNF4A, ASXL3, ZNF99, KCNJ14, BACH2, RP11-58E21.1, GRIN2A, TMEM105, CCDC158, RP11-339B9.1, RPS13P2, CDH3, AJAP1, GRM6, AC129778.2, DCAKD
